GO term: regulation of mRNA processing
Species: Gallus gallus
Database: Gene Ontology annotations
Description: Any process that modulates the frequency, rate or extent of mRNA processing, those processes involved in the conversion of a primary mRNA transcript into a mature mRNA prior to its translation into polypeptide.
Identifier: GO:0050684
Parent terms: is a regulation of mRNA metabolic process
Regulates: regulates mRNA processing
Child terms with annotated genes: regulation of mRNA 3'-end processing (7); regulation of mRNA splicing, via spliceosome (72); positive regulation of mRNA processing (9); negative regulation of mRNA processing (8)
Aspect: biological process
Evidence codes: IBA biological aspect of ancestor; IEA electronic annotation

Genes annotated directly (4):
- NCBP1 (nuclear cap binding protein subunit 1): involved in, IBA
- PTCD2 (pentatricopeptide repeat domain 2): involved in, IEA; IBA
- SRPK1 (SRSF protein kinase 1): involved in, IBA; IEA
- SRPK2 (SRSF protein kinase 2): involved in, IBA

Genes annotated directly: involved in, IEA (4):
A0A8V0X885, HDAC7, IWS1, RNPS1

Further genes annotated to more specific terms (78):
- A0A8V0XD43
- AHCYL1 (adenosylhomocysteinase like 1)
- ARGLU1 (arginine and glutamate rich 1)
- C1QBP (complement C1q binding protein)
- CCNL1 (cyclin L1)
- CCNL2 (cyclin L2)
- CDC2L1 (cell division cycle 2-like 1 (PITSLRE proteins))
- CDC73 (cell division cycle 73)
- CDK9 (cyclin dependent kinase 9)
- CELF1 (CUGBP Elav-like family member 1)
- CELF2 (CUGBP Elav-like family member 2)
- CELF3 (CUGBP Elav-like family member 3)
- CELF4 (CUGBP Elav-like family member 4)
- CELF5 (CUGBP Elav-like family member 5)
- CELF6 (CUGBP Elav-like family member 6)
- CLP1 (cleavage and polyadenylation factor I subunit 1)
- CSTF1 (cleavage stimulation factor subunit 1)
- CSTF2 (cleavage stimulation factor subunit 2)
- DDX17 (DEAD-box helicase 17)
- DDX5 (DEAD-box helicase 5)
- DHX36 (DEAH-box helicase 36)
- EIF4A3 (eukaryotic translation initiation factor 4A3)
- FMR1 (Fragile X messenger ribonucleoprotein 1)
- HNRNPK (heterogeneous nuclear ribonucleoprotein K)
- HNRNPU (heterogeneous nuclear ribonucleoprotein U)
- JMJD6 (arginine demethylase and lysine hydroxylase)
- KHDRBS1 (KH RNA binding domain containing, signal transduction associated 1)
- LARP7 (La ribonucleoprotein domain family member 7)
- LOC100859276 (RNA-binding protein 4B)
- LOC101749377 (heterogeneous nuclear ribonucleoprotein L-like)
- LOC121107541 (CUGBP Elav-like family member 3)
- LOC420965 (poly(rC) binding protein 2)
- METTL16 (methyltransferase like 16)
- NSRP1 (nuclear speckle splicing regulatory protein 1)
- NUP98 (nucleoporin 98)
- PCBP4 (poly(rC) binding protein 4)
- PRDX6 (peroxiredoxin 6)
- PTBP1 (polypyrimidine tract binding protein 1)
- PUF60 (poly(U) binding splicing factor 60)
- QKI (QKI, KH domain containing RNA binding)
- RBFOX1 (RNA binding fox-1 homolog 1)
- RBFOX2 (RNA binding fox-1 homolog 2)
- RBFOX3 (RNA binding fox-1 homolog 3)
- RBM10 (RNA binding motif protein 10)
- RBM11 (RNA binding motif protein 11)
- RBM14 (RNA binding motif protein 14)
- RBM15 (RNA binding motif protein 15)
- RBM15B (RNA binding motif protein 15B)
- RBM20 (RNA binding motif protein 20)
- RBM23 (RNA binding motif protein 23)
- RBM24 (RNA binding motif protein 24)
- RBM25 (RNA binding motif protein 25)
- RBM47 (RNA binding motif protein 47)
- RBM7 (RNA binding motif protein 7)
- RBPMS2 (RNA binding protein, mRNA processing factor 2)
- REST (RE1 silencing transcription factor)
- RPS6KB1 (ribosomal protein S6 kinase B1)
- SAP30BP (SAP30 binding protein)
- SMU1 (DNA replication regulator and spliceosomal factor)
- SNW1 (SNW domain containing 1)
- SON (SON DNA binding protein)
- SRRM1 (serine and arginine repetitive matrix 1)
- SRRM4 (serine/arginine repetitive matrix 4)
- SRSF1 (serine and arginine rich splicing factor 1)
- SRSF10 (serine/arginine-rich splicing factor 10)
- SRSF2 (serine and arginine rich splicing factor 2)
- SRSF3 (serine and arginine rich splicing factor 3)
- SRSF5 (serine and arginine rich splicing factor 5)
- SRSF5A (serine/arginine-rich splicing factor 5a)
- SRSF6 (serine and arginine rich splicing factor 6)
- SRSF7 (serine and arginine rich splicing factor 7)
- SRSF7L (serine and arginine rich splicing factor 7 like)
- THRAP3 (thyroid hormone receptor associated protein 3)
- THUMPD2 (THUMP domain containing 2)
- TIA1 (TIA1 cytotoxic granule associated RNA binding protein)
- TRA2B (transformer 2 beta homolog)
- WTAP (Wilms tumor 1 associated protein)
- YTHDC1 (YTH domain containing 1)
